# Brain Infarction

Organism: Mus musculus
Source: miEAA, miRWalk Diseases mature

microRNAs (1):
- mmu-miR-497a-5p
